Transcription factor: SCMH1 (Scm polycomb group protein homolog 1)
Species: Homo sapiens
Database: ChEA3 tissue library, cervix
Content: genes co-expressed with the factor in samples of this tissue

Co-expressed genes (300):
FSTL4, POGZ, RP11-46A10.6, TEX38, AC002400.1, EPB41, CTD-2017C7.3, NOP9, RPL12P20, SF3A3P2, REDIC1, SPDYE21, TNPO3, PIP5K1A, LA16C-431H6.6, SHMT1P1, RP11-81B10.2, CAMK1D, AADACL3, PP2D1, TSPAN18, SPDYE2, H2AZP4, GABRQ, C1orf146,
WFDC12, WNK1, RCVRN, TTC23L, PTP4A1, COX5BP2, RP11-20I20.1, INSRR, CTD-2146O16.1, MRPL35P1, MINDY4, CAV3, RP5-1073F15.1, ATP1B1P1, RGP1, MED1, RP11-457I16.4, COX7CP1, RPS2P41, CYCSP11, PLET1, SH3GL1P1, MROH5, RP11-101O6.2, MARK3P3,
NANOGP5, COQ10BP2, CTD-2228K2.2, OR7E117P, UBE2CP1, POLHP1, TSHZ2, OCLM, RP11-302M6.4, LDHAL6FP, BTF3L4P1, AC083862.6, CTC-830E23.1, RPL36AP48, YPEL5P2, RP11-95J11.1, GTF2IP9, KRT8P4, TPM3P1, HPR, RP11-214K3.5, MYOCD, PRPS1P2, RP11-328C8.2, RP3-406A7.5,
CTD-3088G3.4, CCT7P1, RP4-592A1.2, RP11-629O1.3, RP3-407E4.3, BANF1P1, LRRC38, RP11-46A10.8, RPL12P44, HIGD1AP16, CTD-2339M3.1, RP11-57B24.2, CBX3P5, OR5BH1P, AC114812.9, RP11-170N16.2, AC013410.2, LARP1, RAC1P7, RP11-624D20.1, RP11-411G7.2, GABRB2, ALG3P1, RLIMP2, H1-1,
RP11-504G3.4, AC013410.1, RP11-212D19.5, RP11-174O3.3, RP4-814D15.1, POTED, SEPTIN7P1, RP11-572M11.2, DUX4, RP11-9M16.3, RPS3P2, MIPEPP1, MAP2K4P1, TCF20, NUTM2HP, RP11-927P21.6, ARHGAP35, RP3-348I23.3, AC023271.1, RP4-612C19.2, ST8SIA3, RP11-241J12.1, RP11-95I19.2, RP11-692M12.5, COX7A2P1,
RP11-382D8.3, AC006987.4, RP11-927P21.12, NUTM2F, AIG1P1, RP11-478C1.8, SPDYE22P, AC079741.2, EIF4BP5, RP11-831F12.3, ZSCAN5DP, ATP5MFP6, COX6B1P5, PHB1P2, ZNF29P, MTCYBP3, RP11-556O9.3, FCF1P7, BX072566.1, NUTM1, CTB-2L9.1, COX6CP10, RP11-309L24.6, TEAD1, DPRXP3,
MORF4L1P1, KRT17P7, MYBPH, RP11-692E14.1, RP11-667M19.5, RP11-109M19.4, RP4-581O6.1, H3P26, FABP5P15, RP11-764I5.1, MTND4LP9, GTF3AP1, AC131056.6, RP11-8L18.2, MYL6P2, AC013286.1, AMMECR1LP1, AC016909.2, RP11-356O22.4, AC005351.1, RPS20P33, GGT8P, RP13-685P2.7, IGKV1OR2-108, SERBP1P4,
RP11-460B17.1, SLC13A4, ANP32CP, HDAC1P2, PDE1C, RP13-225O21.5, PHF5AP1, SNRPGP3, ORC2, CHCHD4P3, GATA1, SPTLC3, EIF4HP1, AC007312.3, RP11-427P5.3, MFSD1P1, SELENOV, MTATP6P24, RP11-641C17.1, DMRTC1, SNX18P7, RP4-758J24.4, RP11-201O14.1, TBCAP2, BAZ1B,
DMRTC1B, DDI2, ANGPTL8, RP11-1060J15.3, CTC-493P15.2, CTD-2012J19.1, CYP4A22, KCNIP3, KIF25, AC007256.5, ATP6V0CP2, CHODL, RP11-167N24.3, FAM221B, AC012513.4, BNIP3P42, ATP5MC1P6, RP11-662B19.1, GATAD2B, SPDYE3, KATNAL2, RP11-548K12.12, RANP9, RP11-715F3.1, AC010132.11,
TRAJ30, RP11-255A11.4, HNRNPH1P1, FADS1, MTND1P3, RP11-359B20.1, RP11-726G23.12, HSFX2, PRDX3P2, RP11-731C17.1, KRT86, CTAGE14P, PEG10, CTD-2083E4.5, CREB3L2, RP11-240B13.2, ABC13-47488600E17.1, ZSCAN31, CHIAP2, RPEL1, SH3BP5, MTCO3P2, PPIAP30, ZNF415P1, NBPF2P,
RP3-466I7.1, RCC2, COLEC10, SPDYE16, RHBDL3, RP11-243J16.8, RP11-74D7.1, RP11-62J1.3, RP11-11N6.1, MARK2P9, ZNF236, RP3-425C14.6, VDAC1P11, SLCO2A1, RPS15AP10, TMEM72, FOSL1P1, ANO7, ARR3, TMPRSS6, YIPF6, RAP1AP, COX6CP13, FLACC1, STK33,
TCEA1P4, RP11-167P22.4, HIPK2, RP11-325E14.5, DHX33, EEF1B2P7, RPRD2, U51561.1, OR7E155P, RP11-12J10.3, RP11-410C4.2, SORCS1, AVPR2, DADB-127H9.10, AL023806.1, SRRM2, AC080125.1, AGO1, RP11-274J7.3, AL121578.7, DRP2, TNMD, RP11-12A20.11, PTPRT, PATE4
